ZNF396 (zinc finger protein 396)
Homo sapiens, ChEA3 tissue library, liver

Content: genes co-expressed with the factor in samples of this tissue

Co-expressed genes (300):
CHURC1-FNTB, RP11-286N22.8, COX7A2, WDR31, MTIF3, RP11-762I7.5, ZNF2, INMT-MINDY4, MISO1, ELP4, TMEM59, CCDC158, ATG10, EIF1P7, AC008074.1, WASHC3, CATSPER3, THYN1, CES1P1, MRPS22, EIF2B3, HYKK, BCCIP, ARPC4-TTLL3, FAM221A,
COP1, CTD-2369P2.10, PSME1, DYNC2LI1, PMF1-BGLAP, AIMP1, LOC102724594, HUS1, TSKS, NOXO1, DDX43, AC002985.3, TBC1D7, PRRG2, FDXACB1, TRMT61B, RP11-157E21.2, OR5AL1, RP5-1193P9.4, RP1-249C1.1, AC133104.2, SPA17, GLUD1P9, NUDT6, RP11-324E6.4,
MTND4P3, AURKC, OR8L1P, RP11-693I21.1, AC005626.3, MED28P4, RP11-414H17.2, OR8J3, AL591704.7, DEFB104A, OR2J1, RP6-14C6.3, DHX40P1, RP11-272G22.1, AC004866.3, DEFB130A, MTCO3P46, RP11-1236K1.1, FTLP18, SPAG7, RP11-419L9.1, AC097463.2, OR5M12P, RP11-323C15.1, AC091069.1,
RP11-656A10.1, RPL23AP54, OR4X1, OR4A10P, PRDX4P1, RP11-341A22.1, MTND4LP25, AC018892.8, DEFB106B, IGHVIII-5-2, KRTAP9-11P, MTND4LP31, OR4R1P, RP1-276J11.3, RP13-324D24.1, RP11-24P24.1, RP11-554L12.3, AC096649.1, PNPLA4, RP11-168J5.2, OSBPL9P5, RP4-562D20.2, USP9YP31, AC007115.3, RP11-569H17.1,
RP11-56P9.8, RP11-110F24.1, RP11-485B17.12, OR6C66P, OR8H3, SLC20A1P3, RP11-42I10.3, RP11-521F1.1, VN1R36P, AC079395.1, CTD-3051L14.14, HLA-DQB3, IGHVII-51-2, IGHVII-67-1, IGKV3-34, RAC1P6, RP11-107P7.2, RP11-700E23.3, RP11-774G5.1, RP11-790L1.3, RP5-1114G22.1, TXNL1P1, AC008173.1, RP11-148O7.2, PACRGL,
ZNF519P2, RP13-483F6.2, IGLVIV-53, RP11-378N18.1, CTC-260E6.2, AC009237.13, RP11-737F10.1, AF254982.2, RP11-12D5.6, AP000435.3, OR8I4P, RP11-384D10.1, CTC-360J11.5, DEFB108D, GS1-388B5.8, MTCO1P44, OR4A45P, RP11-139F9.1, RP11-275O4.4, RP11-72M10.2, UBE2V1P10, ABHD17AP8, AC087651.1, OR4P4, PSMC1P13,
RP11-510D21.2, RP4-657M3.2, RP11-5K16.3, RP11-366N18.5, VN1R31P, ZFP91-CNTF, AC013442.1, BRD9P1, DEFB105B, IGHVIII-67-3, LCE3B, OR5BM1P, PGAM3P, RP11-196I18.2, RP11-338I24.1, RP11-478L17.1, RP11-758H6.1, RP4-555N2.4, AC009161.1, CTD-2351A8.1, MTND1P7, RP11-27G13.5, RP11-313I2.6, RP11-490P13.2, RP11-657G5.2,
RP11-80F22.16, SNRPFP3, SS18L2P2, RP5-1004I9.2, ABC9-43961700F1.1, AC004866.1, AC005042.1, AC006133.3, AC006499.9, AC007322.5, AC008622.1, AC008641.1, AC009121.1, LINC03052, AC010086.5, AC010154.2, AC010518.3, AC011380.1, AC012363.1, AC015818.6, AC016734.1, AC018902.1, AC022210.1, AC023274.4, AC026449.1,
AC027124.3, AC055866.1, AC063956.1, AC063956.2, AC069157.1, AC069499.1, AC073130.2, AC091304.1, AC098784.1, AC104581.1, AC105009.1, AC107399.1, AC126407.1, AC137675.1, AF196972.10, AL049872.1, AL135842.1, AL138751.1, AL158839.1, AL162426.1, AL356135.1, AP001888.1, BPY2DP, CDY11P, CDY12P,
CDY13P, CDY14P, CDY17P, CDY23P, CDY2B, CDY3P, CDY5P, CDY8P, CDY9P, CH17-184J24.2, CH17-184J24.3, CH17-184J24.4, CH17-184J24.5, CH17-220P3.1, CH17-220P3.2, CH17-220P3.3, CH17-223I5.10, CH17-223I5.7, CHEK2P4, COTL1P2, CR759815.1, CR847794.1, CT476828.15, CT476828.7, CT476828.8,
CTD-2031P19.4, CTD-2526L21.2, CTD-3093M3.1, CTD-3216D2.4, DASS-23B5.2, DASS-397D15.5, DEFB108A, DEFB114, DLGAP5P1, DNAJC19P2, DNAJC19P3, DUX4L1, DUX4L2, DUX4L21, DUX4L3, DUX4L5, DUX4L6, FABP5P13, FAM90A22, FCF1P9, GU182339.6, GU182343.5, GU182353.5, GU182354.3, GU182354.5,
GU182355.5, GU182358.3, HCG19P, HLA-N, HSFY6P, HSFY7P, HSFY8P, IGHD1-1, IGHD1-14, IGHD1-20, IGHD1-26, IGHD1-7, IGHD1OR15-1A, IGHD1OR15-1B, IGHD2-21, IGHD2OR15-2A, IGHD2OR15-2B, IGHD3OR15-3A, IGHD3OR15-3B, IGHD4-11, IGHD4-17, IGHD4-23, IGHD4-4, IGHD4OR15-4A, IGHD4OR15-4B
